Disease: Alternating hemiplegia of childhood
Species: Homo sapiens
Database: Orphanet rare diseases and associated genes
Description: A rare neurological syndrome characterized by episodes of hemiplegia (alternating between the two sides of the body) or tetraplegia, and other accesses such as abnormal ocular movements, dystonia, and dysautonomia. Patients have permanent neurological impairment, variable degrees of intellectual disability, movement disorders, and psychiatric problems. Half of them present with epilepsy.
Identifier: ORPHA:2131
Parent terms: is a Alternating hemiplegia

Associated genes (8):
- ATP1A2 (ATPase Na+/K+ transporting subunit alpha 2): disease-causing germline mutation(s), PMID:15286158
- ATP1A3 (ATPase Na+/K+ transporting subunit alpha 3): disease-causing germline mutation(s), PMID:22842232
- CACNA1A (calcium voltage-gated channel subunit alpha1 A): candidate gene tested, (not yet assessed) PMID:18498393
- MT-TL2 (mitochondrially encoded tRNA leucine 2 (CUN)): disease-causing germline mutation(s), PMID:32489883
- RHOBTB2 (Rho related BTB domain containing 2): disease-causing germline mutation(s), PMID:33504645
- SCN2A (sodium voltage-gated channel alpha subunit 2): disease-causing germline mutation(s), PMID:38097767
- SLC1A3 (solute carrier family 1 member 3): candidate gene tested, (not yet assessed)
- SLC2A1 (solute carrier family 2 member 1): disease-causing germline mutation(s), PMID:19996082
